PrP Systemic Amyloidosis
Homo sapiens, DISEASES (Jensen lab), knowledge channel; confidence from 1 to 5

Identifier: AmyCo:67

Genes annotated directly (2):
- APCS (amyloid P component, serum): confidence 4, AmyCo
- PRNP (prion protein (Kanno blood group)): confidence 4, AmyCo
